vertebral hypersegmentation and orofacial anomalies
Rattus norvegicus, Alliance of Genome Resources disease annotations

A syndrome characterized by supernumerary cervical, thoracic, and/or lumbar vertebrae, in association with supernumerary ribs that has material basis in heterozygous mutation in the GDF11 gene on chromosome 12q13.

Identifier: DOID:0070418
Synonyms: GDF11-RELATED CONDITION; VHO
Parent terms: is a autosomal dominant disease; is a spinal disease; is a syndrome
Evidence codes: IEA electronic annotation

Associated genes (2):
- Mstn (myostatin): implicated via orthology, IEA based on myo (Dme)
- Gdf11 (growth differentiation factor 11): implicated via orthology, IEA based on GDF11 (Hsa), myo (Dme)
